Organism: Homo sapiens
Source: GenCC gene-disease validity submissions

Genes (1):
- PEX14 (peroxisomal biogenesis factor 14): moderate (autosomal recessive, Ambry Genetics); strong (autosomal recessive, Labcorp Genetics (formerly Invitae)) PMID:15146459 PMID:18285423; definitive (autosomal recessive, G2P); strong (autosomal recessive, PanelApp Australia) PMID:15146459 PMID:18285423

Disease: peroxisome biogenesis disorder 13A (Zellweger)
Identifier: MONDO:0013952
